GO term: ketol-acid reductoisomerase activity
Species: Saccharomyces cerevisiae S288C
Database: Gene Ontology annotations
Description: Catalysis of the reaction: (R)-2,3-dihydroxy-3-methylbutanoate + NADP+ = (S)-2-hydroxy-2-methyl-3-oxobutanoate + NADPH + H+.
Identifier: GO:0004455
Parent terms: is a oxidoreductase activity, acting on the CH-OH group of donors, NAD or NADP as acceptor
Aspect: molecular function
Evidence codes: IBA biological aspect of ancestor; IEA electronic annotation; IMP mutant phenotype; RCA reviewed computational analysis

Genes annotated directly (1):
- ILV5 (ketol-acid reductoisomerase): enables, IMP PMID:14124940; IMP PMID:3027658; IEA; IBA; 4 more
